Organism: Homo sapiens
Source: Harmonizome dataset HPO Gene-Disease Associations
Set type: phenotype
Association: gene-phenotype associations by mapping disease genes to disease phenotypes
Measurement: association by data aggregation

Genes (20):
ALMS1, NPHP1, PKHD1, PTPRO, REN, GBE1, ACP5, ANTXR1, NPHP4, INVS, MMUT, MUC1, BSND, NPHP3, SFTPC, CLCN5, IFT122, BCS1L, CEP83, WDR19

Set: tubulointerstitial abnormality
An abnormality that involves the tubules and interstitial tissue of the kidney. (Human Phenotype Ontology, HP_0001969)
Link: http://compbio.charite.de/hpoweb/showterm?id=HP:0001969
